# poly(A) RNA polymerase activity

Organism: Bos taurus
Source: Gene Ontology annotations
Aspect: molecular function
Evidence codes: IBA biological aspect of ancestor; IDA direct assay; IEA electronic annotation; IMP mutant phenotype; ISS sequence or structural similarity

Catalysis of the reaction: ATP + RNA(n) = diphosphate + RNA(n)-3'-adenine ribonucleotide. The primer may be an RNA or DNA fragment, or oligo(A) bearing a 3'-OH terminal group.

Genes annotated directly (7):
- TENT2 (terminal nucleotidyltransferase 2): enables, IEA; ISS; IBA
- TENT5B (terminal nucleotidyltransferase 5B): enables, IEA; ISS; IBA
- TENT5D (terminal nucleotidyltransferase 5D): enables, IEA; IBA
- PAPOLA (poly(A) polymerase alpha): enables, IDA PMID:15328606; IMP PMID:8665867; IDA PMID:9463383; IEA; 1 more
- MTPAP (mitochondrial poly(A) polymerase): enables, IBA; IEA
- TENT5C (terminal nucleotidyltransferase 5C): enables, IEA; IBA
- TUT1 (terminal uridylyl transferase 1, U6 snRNA-specific): enables, IEA; ISS

Genes annotated directly: enables, IEA (5):
- TENT5A (terminal nucleotidyltransferase 5A)
- PAPOLB (poly(A) polymerase beta)
- TENT4A (terminal nucleotidyltransferase 4A)
- TENT4B (terminal nucleotidyltransferase 4B)
- PAPOLG (poly(A) polymerase gamma)

Identifier: GO:1990817
Synonyms: polynucleotide adenylyltransferase activity; RNA adenylating enzyme; RNA adenyltransferase activity; RNA adenylyltransferase activity
Parent terms: is a adenylyltransferase activity
